PMC4384327-12859 2014 432 MOESM6 ESM.pdf-33-POU2F2 POU2F2
Homo sapiens, Enrichr library Rummagene transcription factors

Study: PMC4384327
Set type: gene sets mined from supplementary tables of open-access papers
Resource: https://rummagene.com/

Genes (58):
POU5F1 PRKAA2 PPP2R2B PSMG1 RAD21 RAPGEF2 PPM1B RIOK1 PRDM4 RAB24 PTDSS2 PPIB RIBC2 PPP4C RAB28 RCOR3 PTPN9 PRKAA1 PTPN13 PYGL RELA RICTOR RECQL PPA1 RIPK1
POU5F1B PROS1 RAB11FIP5 RBBP6 RARA PPP2R2D RANBP9 PTGES3 PRDX1 PRKCI PPP2R1B RAB3GAP2 RCN2 PPM1G PRSS21 PRR5 RAD52 RAB2A RALGPS2 PRKCB RFWD3 PTPA RIF1 PPARG PRKACB
PRPF40A PRNP QRICH1 PPP2R2A PPP1R15A PPP1R13B PSAT1 PRKCG
